CRMP1
Homo sapiens, miEAA, miRTarBase mature

microRNAs (17):
hsa-miR-151a-5p hsa-miR-151b hsa-miR-187-3p hsa-miR-3150b-3p hsa-miR-4434 hsa-miR-4516 hsa-miR-4723-5p hsa-miR-4781-5p hsa-miR-4784 hsa-miR-5698 hsa-miR-5703 hsa-miR-6825-5p hsa-miR-6870-5p hsa-miR-7106-5p hsa-miR-7109-5p hsa-miR-7111-5p hsa-miR-765
